Organism: Homo sapiens
Source: Enrichr library Rare Diseases GeneRIF ARCHS4 Predictions
Set type: genes associated with a disease
Resource: https://www.ncbi.nlm.nih.gov/gene/about-generif

Genes (200):
ACOD1, ACP5, ADA2, ADCY7, ADGRE2, ADORA2A, ADPRH, ALOX5AP, AMPD3, AOAH, APOBEC3C, APOBEC3G, APOL3, ARHGAP31, BATF, C1QA, C1QB, C1QC, C3AR1, CCL22, CCL3, CCL3L1, CCL3L3, CCL4, CCL4L2,
CCL5, CCR1, CCR5, CCRL2, CD163, CD2, CD4, CD40, CD53, CD68, CD80, CD83, CD84, CD86, CD93, CMKLR1, CREG1, CSF1R, CTSB, CTSH, CTSW, CTSZ, CXCL16, CYBB, DHX58,
DOCK10, DOCK2, DRAM1, EHD1, EMILIN2, ENG, ENTPD1, EPSTI1, FCGR2B, FCGRT, FERMT3, FLVCR2, FMNL3, FMOD, FNIP2, FOLR2, FOSL2, FPR3, FTL, GBP1, GBP2, GM2A, GNLY, GNS, GPR132,
GPR137B, GPR84, GRN, GSN, GZMB, HCK, HLA-DRB1, ICAM1, IFIH1, IGFLR1, IL10, IL10RA, IL15RA, IL1RN, IL27, IL2RA, IL2RG, IRF5, ITGAM, KCNK13, KCTD12, KLRC2, LACTB, LAMP3, LAP3,
LAPTM5, LCP1, LCP2, LGALS9, LGMN, LHFPL2, LILRB1, LILRB2, LILRB4, LILRB5, LIPA, LTB, MAN2B1, MGAT1, MMP19, MOB3C, MRC1, MS4A4A, MS4A7, MSC, MYO1G, MYO9B, NCKAP1L, NFKB1, NFKB2,
NFKBIE, NINJ1, NIPAL4, NKG7, NPL, NRROS, OASL, OSCAR, P2RX7, PARP14, PCDH12, PECAM1, PFKFB3, PIK3AP1, PIK3R5, PILRA, PLA2G7, PLAUR, PLEK, PLEKHO1, PLEKHO2, PLXDC2, PLXND1, PRELP, PSAP,
PSTPIP2, PTPN7, RAB7B, RAPGEF1, RASSF4, RASSF5, RFTN1, RGL1, RNASE1, RNF19B, SAMSN1, SIGLEC1, SIRPA, SLAMF1, SLAMF7, SLAMF8, SLC15A3, SLC43A2, SLCO2B1, SOCS1, SOCS3, SOD2, SQOR, STAB1, STAT3,
STAT5A, STX11, SUSD6, TAP1, TBC1D2B, TFEC, TIFAB, TLR2, TNF, TNFAIP2, TNFAIP8, TNFRSF1B, TNIP1, TPP1, TRAC, TRAF1, TRAV13-2, TRAV9-2, TRBV12-4, TREM2, TRIM21, TSPAN33, USP12, VSIG4, ZC3H12A

Gene list: Langerhans cell sarcoma
